Organism: Homo sapiens
Source: Rat Genome Database disease ontology annotations
Evidence codes: IAGP association of genotype and phenotype

Genes annotated directly (1):
- CRYBA4 (crystallin beta A4): IAGP from ClinVar; IAGP from OMIM; IAGP from ClinVar PMID:16199547; 3 more

Disease: cataract 23
A cataract that has material basis in heterozygous mutation in the crystallin beta-A4 gene (CRYBA4) on chromosome 22q12.
Identifier: DOID:0110271
Synonyms: cataract 23, multiple types; cataract 23, multiple types, with or without microcornea; CTRCT23; lamellar cataract 23
Parent terms: is a cataract
